Organism: Homo sapiens
Source: Harmonizome dataset Pathway Commons Protein-Protein Interactions
Set type: interacting protein
Association: protein-protein associations from low-throughput or high-throughput protein-protein interaction data
Measurement: association by data aggregation

Genes (510):
ABI1, ABI3, ABR, ACAP2, ACSF2, ADRM1, AGK, AKAP6, ANAPC7, ANKFY1, ANXA6, ANXA9, AP1S1, AP2A1, AP2A2, AP2B1, AP2M1, AP3B1, AP3D1, AP3M1, AP3S1, APPL2, ARAF, ARAP3, ARCN1,
ARF6, ARFGEF1, ARFGEF2, ARFIP2, ARFRP1, ARHGAP1, ARHGAP17, ARHGAP18, ARHGAP8, ARHGEF1, ARHGEF10L, ARHGEF2, ARHGEF26, ARL15, ARL2, ARL5A, ARL6IP1, ARL8B, ATG3, ATP6V0C, ATP6V1A, ATP6V1B2, ATP6V1C2, ATP6V1D, ATP6V1E1,
ATP6V1H, ATR, BAIAP2, BCAP31, BICRAL, BIN1, BLOC1S1, BLOC1S2, BLOC1S3, BLOC1S4, BLOC1S5, BLOC1S6, BNIP1, BRF1, CAB39, CALM1, CALR, CASK, CCNA2, CCND3, CDC23, CDC42, CDC42BPB, CDC42BPG, CDC42SE2,
CDIPT, CDK1, CDK11A, CDK5, CHEK1, CHMP6, CHP1, CIB1, CISD2, CKAP5, CLASP2, CLCN7, CLN5, CLPB, CLTA, CMYA5, COG3, COG4, COG5, COPB1, COPB2, COPE, COPZ1, CPLX1, CSNK1D,
CSNK2A2, CTSA, CUX1, DCTN1, DCTN2, DGCR6L, DGKQ, DIAPH1, DNM1L, DOCK1, DOCK5, DOP1B, DST, DTNA, DTNB, DUSP3, DYNC1I2, DYNC1LI1, DYNC1LI2, DYNLL1, DYNLRB1, ECSIT, EGFR, EHD1, EHD4,
ELMO3, EPB41L2, EPB41L5, EPHB2, ERBB3, ERBIN, ERGIC1, ERGIC2, ERLIN2, EXOC1, EXOC2, EXOC3, EXOC4, EXOC5, EXOC6, EXOC7, EXOC8, EXPH5, FERMT1, FGD3, FGD4, FIG4, FLII, FNBP1L, GADD45GIP1,
GALC, GAPVD1, GBA1, GBF1, GCH1, GDI2, GM2A, GNA11, GNAQ, GOLGA7, GOLIM4, GOLPH3, GOLPH3L, GOLT1B, GOPC, GOSR1, GOSR2, GPRC5A, GRTP1, GSK3B, GTPBP1, H2BC13, HAUS1, HAUS3, HAX1,
HGS, HIP1, HIP1R, HLA-B, HOOK1, HOOK2, HTT, IFT54, ILK, IPO5, IRF9, IST1, ITPK1, JAK1, KALRN, KBTBD6, KHDRBS1, KIAA0408, KIF11, KIF5B, KLC1, KLC2, KLC4, KNTC1, LAMP1,
LAMP2, LAMTOR3, LANCL1, LEMD3, LIN7C, LRBA, LSG1, LYN, MACF1, MAD2L1, MAP1S, MAP2K2, MAP2K3, MAP2K4, MAPK1, MAPK13, MAPK14, MAPK3, MAPK8, MAPKAPK2, MCM2, MOB1B, MON2, MOSPD2, MTOR,
MVB12A, MVP, MYO6, MYOF, NAAA, NAGLU, NAPA, NAPG, NBEA, NCAPG, NCK1, NCSTN, NDN, NEDD1, NEK6, NEK9, NEU1, NF1, NF2, NIBAN2, NKIRAS2, NRAS, NRF1, NSF, NUDC,
NUF2, OSBP, OSBPL10, OSBPL11, OSBPL3, OSBPL8, OSBPL9, OXSR1, PACSIN2, PCTP, PCYOX1, PDCD4, PDS5A, PDS5B, PDZD8, PGAM5, PHLDA2, PHLDA3, PICK1, PIK3R1, PIK3R4, PITPNA, PITPNM1, PLA2G4A, PLCG1,
PLEK2, PLEKHA1, PLEKHF2, PLIN3, PMF1, PPM1B, PPP1CA, PPP2R1B, PPP2R2A, PPT1, PRKAA1, PRKAB1, PRKAG1, PRKAR2A, PRKDC, PSAP, PSEN1, PSME3, PTK2, PTK2B, PTP4A1, PTPN1, PTPN6, PTPN9, RAB11A,
RAB13, RAB18, RAB1A, RAB1B, RAB20, RAB21, RAB25, RAB2A, RAB35, RAB3GAP2, RAB43, RAB5A, RAB5B, RAB7A, RAB8A, RAB9A, RABL2A, RAC1, RALA, RALB, RANBP1, RANGAP1, RAP1A, RAP1GDS1, RAP2B,
RB1, RBSN, RBX1, REPS1, RHEB, RHOA, RHOF, RHOG, RHOT1, RHOT2, RIC8A, RIN1, RINT1, RMND1, ROCK1, RPS6KA1, RPS6KA3, RPS6KA4, RPS6KA5, RRAS, RRAS2, RSU1, RUFY1, SACM1L, SCAMP1,
SCAMP2, SCAMP3, SCAMP4, SCARB2, SCFD2, SCYL1, SDF4, SEC22B, SEC31A, SEC61A1, SEC61B, SEC61G, SEL1L, SELENBP1, SEPTIN10, SEPTIN11, SEPTIN2, SEPTIN7, SEPTIN8, SEPTIN9, SFR1, SFT2D2, SGK3, SH2D3A, SH3BP1,
SH3GL2, SH3GLB1, SH3GLB2, SHD, SIGMAR1, SKP1, SLC30A9, SMAD2, SMAD4, SMC1A, SMC3, SMC4, SNAP23, SNAP29, SNAPIN, SNF8, SNTB2, SNX1, SNX12, SNX13, SNX14, SNX15, SNX17, SNX2, SNX27,
SNX3, SNX4, SNX5, SNX6, SNX7, SNX8, SNX9, SPC25, SRGAP3, STAM, STARD7, STAT1, STAT3, STAT5A, STAT5B, STAT6, STEAP3, STK38, STK39, STOML2, STX12, STX17, STX18, STX3, STX4,
STX5, STX7, STXBP2, STXBP3, SYBU, SYK, SYNE1, SYNJ2BP, TAGLN2, TAOK1, TAOK3, TAP1, TAP2, TBC1D1, TBC1D10B, TBC1D15, TBC1D17, TBC1D4, TBC1D9B, TELO2, TGFBRAP1, TJP2, TLN1, TM9SF1, TMED1,
TNFAIP8, TNK1, TRAPPC3, TRAPPC4, TRAPPC5, TRIM2, TRIM28, TRIM32, TRIM9, TSC1, TSG101, TTC19, TTI1, TUBGCP2, TXLNA, UBC, UNC93B1, URGCP, USE1, USO1, USP9X, VAC14, VAMP3, VAPA, VAPB,
VASP, VPS11, VPS16, VPS18, VPS25, VPS26A, VPS28, VPS29, VPS33A, VPS33B, VPS35, VPS36, VPS37B, VPS39, VPS45, VPS51, VPS52, VRK1, VTA1, WASH2P, WASHC4, WASHC5, WDFY1, WDFY3, WLS,
WRAP73, XPO4, XPO7, XPOT, YIF1A, YKT6, ZFPL1, ZNF490, ZW10, ZWILCH

Gene set: DTNBP1
dystrobrevin binding protein 1. This gene encodes a protein that may play a role in organelle biogenesis associated with melanosomes, platelet dense granules, and lysosomes. A similar protein in mouse is a component of a protein complex termed biogenesis of lysosome-related organelles complex 1 (BLOC-1), and binds to alpha- and beta-dystrobrevins, which are components of the dystrophin-associated protein complex (DPC). Mutations in this gene are associated with Hermansky-Pudlak syndrome type 7. This gene may also be associated with schizophrenia. Multiple transcript variants encoding distinct isoforms have been identified for this gene. [provided by RefSeq, Jul 2008] (NCBI Entrez Gene Database, 84062)
Link: http://www.ncbi.nlm.nih.gov/gene/84062
